Cell type: Nucleated cell, Intestine, Colorectal Cancer
Species: Homo sapiens
Database: CellMarker 2.0
Papers: Immunogenomics of Colorectal Cancer Response to Checkpoint Blockade: Analysis of the KEYNOTE 177 Trial and Validation Cohorts. Gastroenterology 2021 (PMID 34197832)
Tissue: Intestine
Condition: Colorectal Cancer

Marker genes (4):
- HLA-A (major histocompatibility complex, class I, A): experiment (PMID 34197832)
- Beta2Microglobulin(B2M): experiment (PMID 34197832)
- HLA-B (major histocompatibility complex, class I, B): experiment (PMID 34197832)
- HLA-C (major histocompatibility complex, class I, C): experiment (PMID 34197832)
